Organism: Homo sapiens
Source: miEAA, miRWalk GO mature

microRNAs (14):
hsa-miR-107, hsa-miR-122-5p, hsa-let-7a-5p, hsa-miR-375-3p, hsa-miR-16-5p, hsa-miR-196a-5p, hsa-miR-142-3p, hsa-miR-10a-5p, hsa-miR-214-3p, hsa-miR-296-3p, hsa-miR-124-3p, hsa-miR-138-5p, hsa-miR-128-3p, hsa-miR-103a-3p

microRNA set: GO2000310 regulation of n methyl d aspartate selective glutamate receptor activity
